PMC9088131-13073 2022 1051 MOESM2 ESM.xlsx-MEN09 PC-GO BP Angiogenesis Ex EFNA1 CXCL8 NR4A1 NR4A1
Homo sapiens, Enrichr library Rummagene transcription factors

Study: PMC9088131
Set type: gene sets mined from supplementary tables of open-access papers
Resource: https://rummagene.com/

Genes (11):
NR4A1, NFKBIZ, IER3, TNFAIP3, EFNA1, PIM1, SAT1, CXCL3, CXCL1, CXCL2, MAFF
